Organism: Homo sapiens
Source: Enrichr library DisGeNET
Set type: genes associated with a disease
Resource: https://www.disgenet.org

Genes (14):
- CD44 (CD44 molecule (IN blood group))
- CXCL8 (C-X-C motif chemokine ligand 8)
- GALNS (galactosamine (N-acetyl)-6-sulfatase)
- GAST (gastrin)
- HCCS (holocytochrome c synthase)
- HLA-B (major histocompatibility complex, class I, B)
- MYD88 (MYD88 innate immune signal transduction adaptor)
- MYOM2 (myomesin 2)
- PAGR1 (PAXIP1 associated glutamate rich protein 1)
- SFTPA1 (surfactant protein A1)
- SFTPA2 (surfactant protein A2)
- SIPA1 (signal-induced proliferation-associated 1)
- SLC9A6 (solute carrier family 9 member A6)
- SUMF2 (sulfatase modifying factor 2)

Gene list: Soft Tissue Infections
